Organism: Gallus gallus
Source: Gene Ontology annotations
Aspect: molecular function
Evidence codes: IEA electronic annotation

Genes annotated directly (1):
- DUS3L: enables, IEA

GO term: tRNA-dihydrouridine47 synthase activity
Catalysis of the reaction: a 5,6-dihydrouracil47 in tRNA + NAD(P) = H+ + a uracil47 in tRNA + NAD(P)H.
Identifier: GO:0102265
Parent terms: is a tRNA dihydrouridine synthase activity
